Organism: Mus musculus
Source: miEAA, NPInter precursor

microRNAs (2):
mmu-mir-132, mmu-mir-212

microRNA set: NONMMUG004036
